GO term: negative regulation of Notch signaling pathway
Species: Drosophila melanogaster
Database: Gene Ontology annotations
Description: Any process that stops, prevents, or reduces the frequency, rate or extent of the Notch signaling pathway.
Identifier: GO:0045746
Synonyms: down regulation of Notch signaling pathway; down-regulation of Notch signaling pathway; downregulation of Notch signaling pathway; negative regulation of N signaling pathway; negative regulation of N signalling pathway; negative regulation of Notch signalling pathway
Parent terms: is a regulation of Notch signaling pathway; is a negative regulation of signal transduction
Regulates: negatively regulates Notch signaling pathway
Aspect: biological process
Evidence codes: IBA biological aspect of ancestor; IDA direct assay; IEA electronic annotation; IGI genetic interaction; IMP mutant phenotype; IPI physical interaction; ISS sequence or structural similarity

Genes annotated directly (44):
- BobA (Brother of Bearded A): involved in, IMP PMID:10603347
- Brd (Bearded): involved in, IGI with Delta, Ser PMID:40561754; ISS PMID:10903170
- C901 (C901): involved in, IBA
- Cbl (Cbl proto-oncogene): involved in, IGI with N PMID:20302857; IMP PMID:20302857; IDA PMID:29309414; IMP PMID:29309414
- crb (crumbs): involved in, IGI with N PMID:16440003
- CycG (Cyclin G): involved in, IGI with H PMID:26963612; IGI with N PMID:26963612
- Dap160 (Dynamin associated protein 160): involved in, IMP PMID:15798180
- Delta (delta): involved in, IBA
- dx (deltex): involved in, IMP PMID:11719214; IDA PMID:11861487; IGI with krz PMID:16284625; IDA PMID:7671825
- E(spl)m4-BFM (Enhancer of split m4, Bearded family member): involved in, IMP PMID:10446264; IMP PMID:19580805
- E(spl)m6-BFM (Enhancer of split m6, Bearded family member): involved in, IMP PMID:10903170
- E(spl)malpha-BFM (Enhancer of split malpha, Bearded family member): involved in, IMP PMID:10446264; IMP PMID:19580805
- Elba1 (Early boundary activity 1): involved in, IEA
- Elba2 (Early boundary activity 2): involved in, IEA
- Eps-15 (Epidermal growth factor receptor pathway substrate clone 15): involved in, IMP PMID:15798180
- fng (fringe): involved in, IGI with Ser PMID:16125166; IMP PMID:16643882; IMP PMID:9202123
- H (Hairless): involved in, IGI with N PMID:12154126; IMP PMID:16287856; IMP PMID:19013449; IMP PMID:21737682; 8 more
- insb (insensible): involved in, IGI with H PMID:24902027; IMP PMID:24902027; IMP PMID:29196461
- insv (insensitive): involved in, IGI with numb PMID:21765394; IGI with N PMID:21765394; IGI with Su(H) PMID:21765394; IMP PMID:21765394; 4 more
- krz (kurtz): involved in, IGI with dx PMID:16284625; IGI with N PMID:16284625
- l(2)gd1 (lethal (2) giant discs 1): involved in, IGI with Ser PMID:12648493; IMP PMID:17084358; IMP PMID:17088062; IMP PMID:33349255
- l(2)gl (lethal (2) giant larvae): involved in, IGI with N PMID:12725738; IMP PMID:27466320
- mir-1 (mir-1 stem loop): involved in, IMP PMID:16357195
- mir-124 (mir-124 stem loop): involved in, IGI with Delta PMID:26592243
- mir-8 (mir-8 stem loop): involved in, IMP PMID:21224847
- msn (misshapen): involved in, IGI with N PMID:26431585
- Ndfip (Nedd4 family interacting protein): involved in, IGI with Su(dx) PMID:20966964; IGI with Nedd4 PMID:20966964
- Nedd4 (Nedd4): involved in, IDA PMID:15620649; IGI with dx PMID:15620649; IMP PMID:15620649; IMP PMID:15620650; 2 more
- Nle (Notchless): involved in, IGI with dx PMID:9857191; IMP PMID:9857191
- numb (numb): involved in, IMP PMID:12919675; IMP PMID:15798180; IMP PMID:17157832; IMP PMID:19906847; 6 more
- Ocho (ocho): involved in, ISS PMID:10903170
- phyl (phyllopod): involved in, IDA PMID:19153610
- pigs (pickled eggs): involved in, IMP PMID:20150280
- rumi (rumi): involved in, IMP PMID:18243100
- shams (shams): involved in, IGI with N PMID:23754965; IMP PMID:23754965; IMP PMID:30169771
- spdo (sanpodo): involved in, IMP PMID:19906847; IMP PMID:23609534
- Su(dx) (Suppressor of deltex): involved in, IGI with Delta PMID:10353900; IGI with dx PMID:10353900; IMP PMID:10353900; IGI with N PMID:12648496; 6 more
- Su(H) (Suppressor of Hairless): involved in, IGI with H PMID:21737682
- Tom (Twin of m4): involved in, IMP PMID:10603347; IGI with Su(H) PMID:10662650; IDA PMID:29361571; IGI with Delta, Ser PMID:40561754
- Traf6 (TNF-receptor-associated factor 6): involved in, IGI with dx PMID:25280943; IGI with N PMID:25280943; IGI with krz PMID:25280943; IPI with N PMID:25280943
- uif (uninflatable): involved in, IGI with Delta PMID:22558447; IGI with Ser PMID:22558447; IGI with N PMID:22558447
- Usp12-46 (Ubiquitin-specific protease 12/46): involved in, IGI with N PMID:22778262; IGI with spdo PMID:22778262; IMP PMID:22778262
- Uvrag (UV-resistance associated gene): involved in, IGI with mam PMID:21729695; IGI with N PMID:21729695
- Xxylt (Xyloside xylosyltransferase): involved in, IMP PMID:30169771
